Disease: venous insufficiency
Species: Saccharomyces cerevisiae S288C
Database: Alliance of Genome Resources disease annotations
Description: A vein disease that is characterized by impaired flow of blood through the veins.
Identifier: DOID:10128
Synonyms: peripheral venous insufficiency; Venous Insufficiencies
Parent terms: is a vein disease
Child terms with annotated genes: chronic venous insufficiency (2)
Evidence codes: IEA electronic annotation

Associated genes (1):
- GTT2 (glutathione transferase GTT2): implicated via orthology, IEA based on GSTT1 (Hsa)

Further genes annotated to more specific terms (2):
- CTA1 (catalase A)
- CTT1 (catalase T)
